Organism: Escherichia coli K-12
Source: iModulonDB, PRECISE 278
Method: independent component analysis of RNA-seq profiles; genes with weights of opposite sign move in opposite directions

Genes (6):
- glcE (glycolate dehydrogenase, predicted FAD-binding subunit): weight +0.333
- glcD (glycolate dehydrogenase, predicted FAD-linked subunit): weight +0.325
- glcG (putative heme-binding protein GlcG): weight +0.279
- glcF (glycolate dehydrogenase,): weight +0.255
- glcB (malate synthase G): weight +0.253
- glcA (glycolate/lactate:H(+) symporter GlcA): weight +0.174

iModulon: GlcC
Regulator: GlcC
Function: Glycolate catabolism
Category: Carbon Source Utilization
